GO0070498 interleukin 1 mediated signaling pathway
Homo sapiens, miEAA, miRWalk GO mature

microRNAs (34):
- hsa-miR-101-3p
- hsa-miR-1226-3p
- hsa-miR-124-3p
- hsa-miR-128-3p
- hsa-miR-132-3p
- hsa-miR-146a-5p
- hsa-miR-146b-5p
- hsa-miR-148a-3p
- hsa-miR-155-3p
- hsa-miR-16-5p
- hsa-miR-17-5p
- hsa-miR-183-5p
- hsa-miR-192-5p
- hsa-miR-193b-3p
- hsa-miR-197-3p
- hsa-miR-19a-3p
- hsa-miR-215-5p
- hsa-miR-218-5p
- hsa-miR-222-3p
- hsa-miR-24-3p
- hsa-miR-27a-3p
- hsa-miR-30c-5p
- hsa-miR-320b
- hsa-miR-328-3p
- hsa-miR-330-5p
- hsa-miR-335-5p
- hsa-miR-34a-5p
- hsa-miR-423-3p
- hsa-miR-423-5p
- hsa-miR-483-5p
- hsa-miR-744-5p
- hsa-miR-92a-3p
- hsa-miR-93-3p
- hsa-miR-93-5p
